Curated Gene Ontology annotations of one organism
Evidence codes: ISS sequence or structural similarity

DNA geometric change (biological process, GO:0032392)
- N339_03184 (HMG box domain-containing protein): involved in, ISS
- N339_07246 (High mobility group protein B3): involved in, ISS
- N339_01537 (High mobility group protein B2): involved in, ISS

calcium-mediated signaling (biological process, GO:0019722)
- N339_03233 (G-protein coupled receptors family 1 profile domain-containing protein): involved in, ISS

chondrocyte development (biological process, GO:0002063)
- N339_08023 (receptor protein serine/threonine kinase): involved in, ISS

defense response to Gram-negative bacterium (biological process, GO:0050829)
- N339_01537: involved in, ISS

defense response to Gram-positive bacterium (biological process, GO:0050830)
- N339_01537: involved in, ISS

endochondral bone morphogenesis (biological process, GO:0060350)
- N339_08023: involved in, ISS

inflammatory response to antigenic stimulus (biological process, GO:0002437)
- N339_01537: involved in, ISS

mesenchyme migration (biological process, GO:0090131)
- N339_03540 (Actin, aortic smooth muscle): involved in, ISS

negative regulation of chondrocyte proliferation (biological process, GO:1902731)
- N339_08023: involved in, ISS

negative regulation of insulin secretion (biological process, GO:0046676)
- N339_12706 (Insulin-like domain-containing protein): involved in, ISS

positive regulation of cartilage development (biological process, GO:0061036)
- N339_08023: involved in, ISS

positive regulation of gene expression (biological process, GO:0010628)
- N339_03540: involved in, ISS (has input UniProtKB:E1C3A6)

positive regulation of peptide hormone secretion (biological process, GO:0090277)
- N339_12706: involved in, ISS

positive regulation of protein catabolic process (biological process, GO:0045732)
- N339_12706: involved in, ISS

protein sumoylation (biological process, GO:0016925)
- N339_11435 (Small ubiquitin-related modifier): involved in, ISS

proteoglycan biosynthetic process (biological process, GO:0030166)
- N339_08023: involved in, ISS

response to growth hormone (biological process, GO:0060416)
- N339_08888 (Choline O-acetyltransferase): involved in, ISS (occurs in cholinergic neuron; occurs in spinal cord)

response to insulin-like growth factor stimulus (biological process, GO:1990418)
- N339_12706: involved in, ISS

response to lipopolysaccharide (biological process, GO:0032496)
- N339_01537: involved in, ISS

skeletal muscle satellite cell migration (biological process, GO:1902766)
- N339_02138 (Transforming protein RhoA): involved in, ISS

wound healing, spreading of cells (biological process, GO:0044319)
- N339_02138: involved in, ISS

brush border (cellular component, GO:0005903)
- N339_06577 (Vinculin): located in, ISS

cell body (cellular component, GO:0044297)
- N339_03540: located in, ISS (part of mesenchymal stem cell)

cell leading edge (cellular component, GO:0031252)
- N339_01439 (Cysteine and glycine-rich protein 1): located in, ISS

cytoplasm (cellular component, GO:0005737)
- N339_01439: located in, ISS
- N339_03847 (Myoglobin): located in, ISS (part of pigmented layer of retina; part of outer plexiform layer of retina; part of retinal ganglion cell; part of camera-type eye photoreceptor cell)
- N339_03540: located in, ISS (part of mesenchymal stem cell)
- N339_01537: located in, ISS

cytoskeleton (cellular component, GO:0005856)
- N339_07158 (Actin, cytoplasmic 1): located in, ISS

dense body (cellular component, GO:0097433)
- N339_07158: located in, ISS

extracellular region (cellular component, GO:0005576)
- N339_01537: located in, ISS

filopodium (cellular component, GO:0030175)
- N339_03540: located in, ISS (part of mesenchymal stem cell)

focal adhesion (cellular component, GO:0005925)
- N339_01439: located in, ISS
- N339_07158: located in, ISS

inner dense plaque of desmosome (cellular component, GO:0090637)
- N339_06577: located in, ISS

lamellipodium (cellular component, GO:0030027)
- N339_03540: located in, ISS (part of mesenchymal stem cell)

nucleus (cellular component, GO:0005634)
- N339_01537: located in, ISS

outer dense plaque of desmosome (cellular component, GO:0090636)
- N339_06577: located in, ISS

plasma membrane (cellular component, GO:0005886)
- N339_03233: located in, ISS
- N339_06577: located in, ISS
- N339_07158: located in, ISS
- N339_06403 (Protein kinase C alpha type): located in, ISS

stress fiber (cellular component, GO:0001725)
- N339_01439: located in, ISS

terminal web (cellular component, GO:1990357)
- N339_06577: located in, ISS

zonula adherens (cellular component, GO:0005915)
- N339_06577: located in, ISS

DNA binding, bending (molecular function, GO:0008301)
- N339_03184: enables, ISS
- N339_07246: enables, ISS
- N339_01537: enables, ISS

G protein-coupled receptor activity (molecular function, GO:0004930)
- N339_03233: enables, ISS

bubble DNA binding (molecular function, GO:0000405)
- N339_03184: enables, ISS

calcium ion binding (molecular function, GO:0005509)
- N339_04139 (Troponin C, slow skeletal and cardiac muscles): enables, ISS

carbon monoxide binding (molecular function, GO:0070025)
- N339_03847: enables, ISS

choline O-acetyltransferase activity (molecular function, GO:0004102)
- N339_08888: enables, ISS

four-way junction DNA binding (molecular function, GO:0000400)
- N339_03184: enables, ISS
- N339_07246: enables, ISS
- N339_01537: enables, ISS

oxygen binding (molecular function, GO:0019825)
- N339_03847: enables, ISS

peptide hormone binding (molecular function, GO:0017046)
- N339_03233: enables, ISS

supercoiled DNA binding (molecular function, GO:0097100)
- N339_03184: enables, ISS

transmembrane signaling receptor activity (molecular function, GO:0004888)
- N339_03233: enables, ISS

Organism: Pterocles gutturalis
